regulation of cardiac muscle cell action potential
Gallus gallus, Gene Ontology annotations

Any process that modulates the frequency, rate or extent of action potential creation, propagation or termination in a cardiac muscle cell. This typically occurs via modulation of the activity or expression of voltage-gated ion channels.

Identifier: GO:0098901
Parent terms: is a regulation of action potential
Regulates: regulates cardiac muscle cell action potential
Child terms with annotated genes: regulation of AV node cell action potential (2); regulation of bundle of His cell action potential (1); regulation of Purkinje myocyte action potential (1); regulation of SA node cell action potential (2); regulation of cardiac muscle cell action potential involved in regulation of contraction (5); regulation of atrial cardiac muscle cell action potential (3); regulation of ventricular cardiac muscle cell action potential (9)
Aspect: biological process
Evidence codes: IEA electronic annotation

Genes annotated directly (3):
- CALM1 (calmodulin 1): involved in, IEA
- SLC4A3 (solute carrier family 4 member 3): involved in, IEA
- TMEM161B (transmembrane protein 161B): involved in, IEA

Further genes annotated to more specific terms (15):
DSP CACNA1C DSG2 GJA5 DLG1 ANK2 CAV1 CTNNA3 AKAP9 JUP CAV3 FGF13 PKP2 HCN4 RYR2
